submandibular ganglion TH cholinergic neuron, peripheral nervous system
Homo sapiens, Human Reference Atlas ASCT+B tables

Located in: submandibular ganglion
Organ: peripheral nervous system
References: Kiyokawa (2011) https://doi.org/10.1002/ar.21516; https://doi.org/10.1002/ar.21516

Protein markers (1):
TH
